# dipeptidase activity

Organism: Schizosaccharomyces pombe
Source: Gene Ontology annotations
Aspect: molecular function
Evidence codes: IBA biological aspect of ancestor; IEA electronic annotation; ISM sequence model

Catalysis of the hydrolysis of a dipeptide.

Genes annotated directly (3):
- dpe1 (dipeptidyl peptidase): enables, IEA; IBA
- dpe2 (dipeptidyl peptidase): enables, IEA; IBA
- xpa1 (X-Pro dipeptidase): enables, ISM

Further genes annotated to more specific terms (1):
- dug1 (dipeptidase Dug1)

Identifier: GO:0016805
Parent terms: is a exopeptidase activity
Child terms with annotated genes: metallodipeptidase activity (3)
